Gene set: ivs3
Species: Homo sapiens
Database: Harmonizome dataset GeneRIF Biological Term Annotations
Set type: biological term
Association: gene-biological term associations from literature-supported statements describing functions of genes
Measurement: association by literature curation

Genes (12):
- SPINK1 (serine peptidase inhibitor Kazal type 1)
- GH1 (growth hormone 1)
- CCNA1 (cyclin A1)
- SCN1B (sodium voltage-gated channel beta subunit 1)
- IL6 (interleukin 6)
- HNF1A (HNF1 homeobox A)
- PSMD9 (proteasome 26S subunit, non-ATPase 9)
- TP53 (tumor protein p53)
- CD28 (CD28 molecule)
- CTLA4 (cytotoxic T-lymphocyte associated protein 4)
- NF2 (NF2, moesin-ezrin-radixin like (MERLIN) tumor suppressor)
- HSD17B12 (hydroxysteroid 17-beta dehydrogenase 12)
